# PMC1869627__F2

Organism: Homo sapiens
Source: Harmonizome dataset PFOCR Pathway Figure Associations 2023
Set type: pathway

Pathway diagram developed using the Ingenuity Pathways Analysis and Knowledge Base in which all genes changed by more than 1.5 fold were queried (Pathway Figure Optical Character Recognition, )

Genes (17):
- ADAMTS3 (ADAM metallopeptidase with thrombospondin type 1 motif 3)
- AHNAK (AHNAK nucleoprotein)
- CAPN2 (calpain 2)
- CAPN3 (calpain 3)
- CAST (calpastatin)
- CRYAB (crystallin alpha B)
- FGF1 (fibroblast growth factor 1)
- GFAP (glial fibrillary acidic protein)
- MET (MET proto-oncogene, receptor tyrosine kinase)
- MSN (moesin)
- NR4A2 (nuclear receptor subfamily 4 group A member 2)
- PPFIA1 (PPFI scaffold protein A1)
- RDX (radixin)
- S100A6 (S100 calcium binding protein A6)
- S100A8 (S100 calcium binding protein A8)
- TNC (tenascin C)
- TTN (titin)

Study: PMC1869627
Link: https://pfocr.wikipathways.org/figures/PMC1869627__F2.html
